# Resveratrol-13C6 TTD 00010554

Organism: Homo sapiens
Source: Enrichr library DSigDB
Set type: genes related to a drug: targets, kinase assay hits, perturbation signatures and literature links
Resource: http://tanlab.ucdenver.edu/DSigDB/DSigDBv1.0/

Genes (48):
TP53, SLC2A3, AR, MITF, RELA, HIF1A, POLK, PTGS1, SMN1, FOXO3, AHR, GFER, PPARG, ESR2, MMP14, ESR1, STK33, NFKB1, NR1H4, NR5A1, SENP6, NFE2L2, PRKCA, HTT, HSD17B10,
APP, ATAD5, BRCA1, CSNK2A1, SENP7, CASP3, APOBEC3G, MAPT, UBE2N, TDP1, NFKB2, PTGS2, NR1I2, CYP3A4, SENP8, GLS, EHMT2, SMN2, NPC1, NQO2, NR0B1, AKT1, SIRT1
